Relations of Homo sapiens RPA2 in MSigDB transcription factor motif sets, through Pathway Commons

RPA2 has its expression controlled by CDC5L; E2F1; GABPA; GABPB2; HNF1A; IRF1; LEF1; LHX3; POU2F1; RUNX2; VSX1.